phagophore assembly site
Xenopus tropicalis, Gene Ontology annotations

Punctate structures proximal to the endoplasmic reticulum which are the sites where the Atg machinery assembles upon autophagy induction.

Identifier: GO:0000407
Synonyms: PAS
Parent terms: is a cellular anatomical structure; part of cytoplasm
Child terms with annotated genes: phagophore assembly site membrane (18)
Aspect: cellular component
Evidence codes: IBA biological aspect of ancestor; IEA electronic annotation; ISS sequence or structural similarity

Genes annotated directly (4):
- atg101 (autophagy related 101): located in, IEA | is active in, IBA
- atg13 (autophagy related 13): located in, IEA | is active in, IBA
- atg7 (autophagy related 7): located in, IEA | is active in, IBA
- wdr45b (WD repeat domain 45B): located in, ISS; IEA

Genes annotated directly: located in, IEA (6):
wdr45, bcas3, wipi1, rb1cc1, sqstm1, wipi2

Genes annotated directly: is active in, IBA (14):
ulk2 atg2a stk35 atg3 atg2b atg9a snx30 pik3c3 becn1 snx7 nbr1 ulk3 atg9b ulk1

Further genes annotated to more specific terms (5):
atg12, atg14, atg16l1, atg5, stbd1
